Gene set: EPHA4
Species: Homo sapiens
Database: Harmonizome dataset Kinase Library Tyrosine Kinome Atlas
Description: EPH receptor A4. This gene belongs to the ephrin receptor subfamily of the protein-tyrosine kinase family. EPH and EPH-related receptors have been implicated in mediating developmental events, particularly in the nervous system. Receptors in the EPH subfamily typically have a single kinase domain and an extracellular region containing a Cys-rich domain and 2 fibronectin type III repeats. The ephrin receptors are divided into 2 groups based on the similarity of their extracellular domain sequences and their affinities for binding ephrin-A and ephrin-B ligands. Multiple transcript variants encoding different isoforms have been found for this gene. [provided by RefSeq, Jan 2015] (NCBI Entrez Gene Database, 2043)
Set type: kinase
Association: substrate-kinase associations from high-thorughput and low-thoroughput phosphoproteomics data
Measurement: protein expression by mass spectrometry

Genes (100):
- THEMIS2 (thymocyte selection associated family member 2)
- RNF2 (ring finger protein 2)
- DPF2 (double PHD fingers 2)
- IPO8 (importin 8)
- ARAP3 (ArfGAP with RhoGAP domain, ankyrin repeat and PH domain 3)
- CFAP97 (cilia and flagella associated protein 97)
- YEATS2 (YEATS domain containing 2)
- ZNF598 (zinc finger protein 598, E3 ubiquitin ligase)
- DYNC1LI2 (dynein cytoplasmic 1 light intermediate chain 2)
- PRRG1 (proline rich and Gla domain 1)
- PTPRB (protein tyrosine phosphatase receptor type B)
- MCEMP1 (mast cell expressed membrane protein 1)
- LSM14B (LSM family member 14B)
- HBS1L (HBS1 like translational GTPase)
- TWF1 (twinfilin actin binding protein 1)
- PRAM1 (PML-RARA regulated adaptor molecule 1)
- RABL6 (RAB, member RAS oncogene family like 6)
- CAPN2 (calpain 2)
- ARID4B (AT-rich interaction domain 4B)
- PRKACB (protein kinase cAMP-activated catalytic subunit beta)
- NEK9 (NIMA related kinase 9)
- LCP2 (lymphocyte cytosolic protein 2)
- CENPE (centromere protein E)
- MAGED2 (MAGE family member D2)
- DYNC1LI1 (dynein cytoplasmic 1 light intermediate chain 1)
- SPTLC2 (serine palmitoyltransferase long chain base subunit 2)
- F5 (coagulation factor V)
- ENO2 (enolase 2)
- SHE (Src homology 2 domain containing E)
- GUCY1B1 (guanylate cyclase 1 soluble subunit beta 1)
- POLR1A (RNA polymerase I subunit A)
- VPS28 (VPS28 subunit of ESCRT-I)
- PRRC2B (proline rich coiled-coil 2B)
- LY6G6F (lymphocyte antigen 6 family member G6F)
- CLNS1A (chloride nucleotide-sensitive channel 1A)
- RPS6KB2 (ribosomal protein S6 kinase B2)
- FHIT (fragile histidine triad diadenosine triphosphatase)
- ARRDC3 (arrestin domain containing 3)
- C9orf78 (chromosome 9 open reading frame 78)
- RABGAP1L (RAB GTPase activating protein 1 like)
- GAPT (GRB2 binding adaptor protein, transmembrane)
- SF3A3 (splicing factor 3a subunit 3)
- CMPK1 (cytidine/uridine monophosphate kinase 1)
- IKZF3 (IKAROS family zinc finger 3)
- GOLIM4 (golgi integral membrane protein 4)
- SH2D1B (SH2 domain containing 1B)
- MS4A2 (membrane spanning 4-domains A2)
- SHD (Src homology 2 domain containing transforming protein D)
- PSMC3 (proteasome 26S subunit, ATPase 3)
- DGKK (diacylglycerol kinase kappa)
- PRNP (prion protein (Kanno blood group))
- LRBA (LPS responsive beige-like anchor protein)
- ARHGEF16 (Rho guanine nucleotide exchange factor 16)
- TES (testin LIM domain protein)
- ZSCAN25 (zinc finger and SCAN domain containing 25)
- SHTN1 (shootin 1)
- COPB2 (coat protein complex I subunit beta 2)
- FHOD1 (formin homology 2 domain containing 1)
- EPHB6 (EPH receptor B6)
- NAP1L1 (nucleosome assembly protein 1 like 1)
- DENND2B (DENN domain containing 2B)
- FGD6 (FYVE, RhoGEF and PH domain containing 6)
- ARHGEF40 (Rho guanine nucleotide exchange factor 40)
- ERC1 (ELKS/RAB6-interacting/CAST family member 1)
- SH3BP2 (SH3 domain binding protein 2)
- TWF2 (twinfilin actin binding protein 2)
- SLC12A5 (solute carrier family 12 member 5)
- C1orf52 (chromosome 1 open reading frame 52)
- PARP4 (poly(ADP-ribose) polymerase family member 4)
- PLXDC2 (plexin domain containing 2)
- PPFIBP1 (PPFIB scaffold protein 1)
- PRKCE (protein kinase C epsilon)
- POMGNT1 (protein O-linked mannose N-acetylglucosaminyltransferase 1 (beta 1,2-))
- STING1 (stimulator of interferon response cGAMP interactor 1)
- PELP1 (proline, glutamate and leucine rich protein 1)
- FYB2 (FYN binding protein 2)
- PTPRH (protein tyrosine phosphatase receptor type H)
- PDZK1IP1 (PDZK1 interacting protein 1)
- SLC39A3 (solute carrier family 39 member 3)
- ARHGAP5 (Rho GTPase activating protein 5)
- CEP43 (centrosomal protein 43)
- CENPF (centromere protein F)
- CORO1A (coronin 1A)
- NDUFV2 (NADH:ubiquinone oxidoreductase core subunit V2)
- FAM107B (family with sequence similarity 107 member B)
- IL1R1 (interleukin 1 receptor type 1)
- ACOX1 (acyl-CoA oxidase 1)
- RAD9A (RAD9 checkpoint clamp component A)
- SH3PXD2B (SH3 and PX domains 2B)
- ARHGEF10L (Rho guanine nucleotide exchange factor 10 like)
- CEACAM3 (CEA cell adhesion molecule 3)
- ARG1 (arginase 1)
- CD244 (CD244 molecule)
- IFITM2 (interferon induced transmembrane protein 2)
- PPBP (pro-platelet basic protein)
- NYAP2 (neuronal tyrosine-phosphorylated phosphoinositide-3-kinase adaptor 2)
- RGS19 (regulator of G protein signaling 19)
- ALOX5 (arachidonate 5-lipoxygenase)
- PSMB4 (proteasome 20S subunit beta 4)
- EIF1 (eukaryotic translation initiation factor 1)
